SYP
Homo sapiens, miEAA, NPInter precursor

microRNAs (4):
hsa-mir-107 hsa-mir-122 hsa-mir-29c hsa-mir-32
